OSMR-AS1
Homo sapiens, Enrichr library lncHUB lncRNA Co-Expression

Set type: genes whose expression correlates most with the named gene across public RNA-seq samples
Resource: https://amp.pharm.mssm.edu/lnchub/

Genes (100):
DSE, CEP57L1, SOD2, CCDC127, MED10, ATG12, MBD5, BATF3, CPLANE1, GJA9, RBMS1, FBXO4, GFPT2, WDR74, CPNE8, GPC1, CAVIN3, RAI14, INAFM1, DNAJC25-GNG10, CDR1, PELO, ATL3, TPST1, MSANTD3,
SFT2D2, POU5F2, GPR82, ITGAV, EHD2, FSTL1, BLID, FAM20C, TUBB6, COPZ2, CEBPB, WFDC13, OTULIN, NABP1, L3HYPDH, RNF217, CASP4, ADAM20, FCGR2A, DNAH11, ABCA1, MRPL36, ANKRD36C, NOTCH2NLA, LPP,
DCUN1D3, GPX8, MT2A, ITGA5, OSMR, HYCC1, TAS2R13, ADAP2, VMP1, C5orf34, BMP1, HRH1, TENT4A, MAP3K2, HAPSTR1, ZNF267, RIMOC1, FAS, FBXL13, TAS2R30, LPAR1, NAMPT, DSPP, TICAM2, MCUB,
ZBTB35, GNG10, KIAA0825, SPINT4, LY96, IKBIP, RORA, CD248, TRIO, CLVS1, CEBPD, FOLR2, BRIX1, IAH1, ATXN1, PRXL2C, SPATA31G1, RICTOR, RAD1, TNFRSF1A, STK17A, CARD6, MEDAG, WDR70, HTRA3
